Organism: Homo sapiens
Source: KEA3, STRING library
Content: functional partners from STRING

Associated proteins (1222):
PSPC1, PITPNB, EFCAB3, TPM2, ARHGEF35, LIMD1, GSK3B, SMG1, MYL3, SETD1A, ANK1, PLD1, RHOBTB2, MRAS, KIF23, AKT1, CA14, STK25, DAAM2, RND1, RCHY1, NBEAL1, SNX25, LMO7, PPEF1,
EPS15L1, CCNI, RND3, PLCB4, ZSWIM4, CD44, PIP4K2A, GNB3, MAPK6, ARHGEF1, TNKS, CAPRIN1, TRIB1, NCOA2, RHEBL1, ACTN4, DIS3, NOP56, PIP5K1C, FBXW7, GGN, CRYAB, ENO4, PGA4, RHEB,
ESR2, RASL10A, DUSP13B, DRC8, CDC42BPA, RASAL2, STYX, POTEE, ZNF580, DCXR, TXNDC15, SEL1L3, KCNIP3, CRIM1, TRIP10, RHOBTB3, ARHGEF18, EXOSC10, STYXL2, TNFRSF1B, PODNL1, EEIG2, SIRT4, UBE2D1, PIP4K2B,
PIKFYVE, TAB1, PLCL1, RAD54L2, PLEKHM1, H2BC11, TUBB, LMO2, LRRC7, POLR2B, DNMT3B, SPPL2B, GDNF, MAPK15, ATAD2B, PLAUR, CBX5, RPS5, AKAP13, PLSCR3, SRF, BUB3, IP6K1, RAB11B, RPTOR,
PPM1L, RTF1, RAC2, RHOBTB1, PIK3C3, DIRAS3, FASTK, GEM, PPP2CA, SMARCA2, MCCD1, ST8SIA4, MAP3K14, PITPNC1, JUN, SYNGAP1, ARF6, DOCK2, ESR1, RAD23A, PPP2R2D, CEP57L1, RPS6KB1, SQSTM1, SEL1L,
KCNIP1, EIF5AL1, H2AC20, ARHGAP45, ARHGAP6, ARF5, ARL4A, ANKRD61, JAK2, RAC1, HOMER3, ARL8B, RHOG, PRKAB1, PKN2, HSP90AB1, VCP, PEAK1, TRRAP, RBBP5, PPM1D, APP, FRG1, OPTC, PIK3C2G,
CC2D1A, TSSK1B, AKAP9, RASD1, XPO6, FUT7, FRAS1, PPM1E, PRKAA2, RHOQ, LPIN2, PABPC4L, FGD3, H2BC14, RAB12, PRKAR2A, SIRT2, RAP2C, AKT3, SOS2, MRPS7, PDE4D, HSPB1, USP10, EGF,
GUCA1A, RALGAPA1, WRN, CCNB1, NEUROD2, TYK2, PRICKLE1, RHOU, CCNB2, MAGT1, TRIM24, MYH10, HSF1, MUC5B, IP6K2, RPS6KB2, EPB42, PLSCR2, ENO2, ZAN, LOX, MN1, FA2H, PABPC1L, EFCAB7,
NIM1K, FUOM, WEE2, NLRC4, MYO1E, HUNK, RAB39B, CETN1, IDH1, H2AJ, RRAS, ANKLE1, NCOA4, GNB4, AAK1, PPP1R12A, PPP3CB, ARL3, LLGL1, DDOST, TTBK2, H2BC13, ZFAND5, DELE1, PIM3,
OTOGL, PIK3C2A, TUSC3, CDK5R2, PIK3C2B, SMARCA1, ILKAP, KMT2D, TBPL1, MYCBP2, CALML6, DIRAS2, BICDL1, OCM2, WDR31, TOP3B, UBE2G2, TBXA2R, PPP6C, PIGT, ACTN1, MAP2K3, TIAM1, NBEAL2, KDM1A,
MAPK4, SEMA3A, H2BC5, BTBD2, PLCB3, H3C14, UBE2L3, PPM1B, MYL6, DNAJC27, APAF1, DUSP7, PLCB2, EHMT2, LIMS2, TRDN, PPEF2, PIGB, CTBP1, PLEKHG7, CD40, TRIM23, ANKUB1, DUSP26, AP3D1,
TSSK6, LRP2BP, H2AZ1, MRPL23, PPP2R1A, HSF2, ATRX, MAP3K11, FMNL1, RHOA, SNX13, ARHGEF26, EFCAB6, LIMK2, TNKS2, CREB1, SRC, KCNQ1, MAPK8, PABPC4, CLIP1, IQGAP1, ST8SIA2, SPATA13, PLCG2,
THEM5, PIP5K1A, MAGEA10, MYL7, HPCAL4, LPIN1, DUSP22, PITPNA, TP53, PLCH1, OCM, HSFX1, GRID2IP, TXN, RASL11B, RHPN2, TF, AFG2A, MAPK1, H2AZ2, MAPKAPK2, ING2, NR3C1, PI4KB, RAB4B,
PASK, CCNB3, HMCN1, SLC38A6, PGAM1, PSMA5, INS, LRBA, MON2, WAS, PA2G4, PGA3, RPN1, RICTOR, PKMYT1, BEST1, PNPO, MYO9B, FHL2, NFKBIA, CREBBP, PLEKHG5, DGUOK, ARL5C, CFL1,
ARL5B, ARHGAP10, VWCE, CTDSP2, TUBA1A, F2, GUCA1B, CCND1, MAPK13, AGTR1, ARF3, UBR2, AR, LIN7B, TRAPPC9, ARHGEF38, MVK, PRMT6, CASP1, DYNLL1, RASL12, H2BC1, CTDSP1, WDR5, CUL3,
MAPK3, NKX2-1, STAT4, MAP3K3, MYL12A, CSK, RPS6KC1, PANK4, ITSN1, TSSK4, PIK3CG, MELK, PHF12, CTDSPL, CSNK1A1, MUC6, C12orf76, PPP2R5D, KDM1B, IKBKB, VIM, RAB11FIP5, CASP9, BRME1, RNF5,
PRRT2, RBM14, C19orf53, PRKAR2B, PLCH2, EIF2B4, IKBKG, SLC46A2, MAP2K5, PPM1G, STXBP1, ROCK2, RNF31, PPP2R1B, AP4E1, PPRC1, ZEB1, EIF5A2, PGR, CABP2, EXOC3L4, EFCAB9, NCK1, DNMT1, RNF14,
ARL14, SCN4A, HDAC5, DUSP2, STT3A, RAP1B, NTF4, RAP2B, NBEA, MYH1, ARHGEF12, LIMS1, NPC1, MAPK9, SSH1, CCAR1, ARHGAP1, HSPA1A, ZNF185, SEL1L2, CIB2, ARHGEF11, GNB1, PRKDC, MAP2K1,
PIM2, CSNK1A1L, ACTG2, TENM1, KCNE1, SLC25A16, CDIPT, WAC, RAB25, PPP2CB, POTEJ, ARHGEF15, PRICKLE3, TRIB3, ARHGEF4, CNOT6, HPCAL1, CCNE1, XPO1, PREX1, KAT5, RIT2, GTF2H2, ACTC1, CALML5,
PPP2R2A, PLCG1, GRB2, EFCAB11, OSBP, DNMBP, PPP3CA, CABP7, PPM1K, SLC1A5, HSPA4, RHOB, BMP2K, LDB3, ANKS1B, NEFL, PPARG, PHF21A, RASL10B, OSBP2, SLC27A3, PLEK, HPCA, UBE2D3, LRRN1,
ARHGEF16, DUSP5, SSH2, PIP5K1B, MEF2A, ARHGAP26, PC, CTDNEP1, ARL8A, PPP3CC, VIT, PRKAA1, DIRAS1, TAL1, ZNF239, PDLIM7, CCNT2, PRKCE, LIMS3, MORF4L1, PAK2, AP2A2, TRIB2, DAB2IP, RERGL,
LPXN, SHBG, MAPK7, MYL5, RAB14, GANAB, PPP1CC, DUSP19, ARHGEF28, RRAD, GTF2I, PPP1CA, EEF1E1, ZYX, HNRNPL, ADGRL4, CIB1, CIB4, BDKRB1, SYNPO2L, H2BC21, HOXC8, CCNP, ANKEF1, POTEF,
H1-10, SYNRG, PTPRR, CHKB, IGSF3, DUSP12, ARL6, AFG2B, PRKAG1, MCF2, ATG4C, ZFAND6, PCNT, SHANK2, DNAJB1, HMCN2, MUC5AC, SETD7, CCNI2, HDAC1, PLD2, ARL11, FBXW9, DUSP10, ANXA2,
TMEM126A, GLA, SULT1C2, SKP1, NEDD8, USB1, RHOF, RAB2A, CDR2, ATR, NALCN, ARHGEF25, GATA2, VRK3, MBP, NCS1, FHL3, SNX3, ABR, YWHAG, NOS3, TOP2B, NDUFV3, ANKRD60, CABP1,
ARF4, DUSP15, ACTN3, FHL1, STT3B, SUPT16H, RPN2, H1-1, KDM6A, AP1G1, PDP1, RAP1A, IRAK1, RGS19, MKRN1, POLR2G, UBE2D2, MAPT, PIDD1, PDLIM5, PPP1R7, BOLA2, YWHAE, H3C4, NHP2,
DNER, SCEL, CDH1, SEC13, RAB11A, ARHGEF19, HSD11B1L, PITPNM3, GNB2, CLUH, TIRAP, ARHGAP11B, GNL1, ANKS1A, DPYSL2, ILK, H2BC12, ATG4B, VPS33B, ARL10, RACK1, RALB, WASL, SYNPO2, AIF1L,
CIB3, EP300, ABTB1, KNG1, RRAS2, CALB1, MTOR, EXOC7, ACTA2, WSCD1, H2AC6, SMYD3, PUM1, RHOV, NEFH, ELK1, RHOT1, DUSP8, ANKRD44, PITPNM1, ACTA1, PPTC7, PPP1R14A, RPS6KA1, CTPS2,
MYC, MAP3K2, XPO5, RERG, SCRIB, ARAF, PPP1R12B, NR3C2, CALML4, COPE, SSH3, TMEM259, TRAF3, ARHGAP5, TES, PGA5, PNPLA6, PPM1A, CDK1, FGD1, NCALD, MAP3K10, DUSP1, PPP2R2C, LIMK1,
SNW1, CASP3, SUMO1, CHP1, ARRB1, ARL9, VRK2, FPGS, KRT72, SGK1, PIM1, ZNF282, RIPK4, PP2D1, HDAC2, ETNK2, TESC, GAPDH, TP53BP1, MAPK10, ATP13A1, CHN2, POLR2A, BLM, NOLC1,
MAP3K19, ICA1, CLCN1, H2AC18, SCAP, RALA, DCAF15, CETN3, WSCD2, HSF4, CPLANE2, SIRT6, PHLPP1, RAB4A, FGD2, CHUK, SAC3D1, SFN, BMPER, LPIN3, PHLPP2, PABPC1L2A, OGG1, HCFC1, LAMA5,
CSNK1E, ANKAR, BTK, CUL1, AGRN, ARB2A, CALB2, CDC34, RACGAP1, KREMEN2, REM2, MARK2, LRCH4, VPS45, ENO3, ITPKB, CALML3, PPP4C, AP2A1, PABPC3, PLCD3, PLCD4, EMC3, KCNIP2, PPP3R1,
H2AX, PIP4K2C, ANK3, YWHAQ, SH3PXD2A, TSSK3, KMT2B, BDKRB2, MYL9, MFSD8, SH3PXD2B, TRIM65, NGEF, SGK2, MEF2D, PABPC1L2B, HDAC6, RPH3A, ATG4A, CABP5, NOTCH1, CDC37, DIS3L, ZNF532, TNNC2,
LMCD1, AIF1, KCP, ERCC2, PLSCR1, TPK1, RAP2A, LPP, KLK3, RIPOR1, BPTF, FOSB, ETNK1, CALN1, AIP, RHOC, ARHGAP29, LLGL2, PI4KA, PPM1F, MAPK11, MYL4, BHLHE41, FBLIM1, PIGG,
TNNC1, STYXL1, PDLIM1, MXD1, CLXN, CLEC2A, NONO, ARL17B, MEF2B, MYO9A, SIRT1, ASH2L, CCNG1, KLK2, XRN1, CNOT6L, CTDSPL2, GPN2, CIT, DUSP16, TOP2A, PPP5C, MAP2K4, ACTG1, EGFL7,
PKN3, PSMA3, PABPC5, ARHGEF9, PDP2, ARL1, ACD, DAAM1, ARL17A, ACTB, VEGFA, ZMYM2, VSNL1, SETD2, ANKDD1A, DMXL2, HTATIP2, RAC3, POTEI, PLCL2, DUSP3, FNBP1L, GMIP, LIMS4, REM1,
H3-3A, PGAM2, RNASEL, DUSP4, CHN1, NDP, MAP3K1, HRAS, KDM4A, DIAPH1, KCNIP4, BAZ1A, SPATA21, MAP3K20, NCOA1, CTTN, ARHGEF3, STK11, EFCAB13, LIMCH1, SAMHD1, PRKAB2, MPRIP, SOS1, H3C6,
ZNF687, PITPNM2, KMT2A, C6orf58, MYL6B, PAK1, PAK3, FMN1, CDC5L, NPB, MBD2, RELA, PPP2R2B, AP2M1, GTF3C5, MARCKS, CTPS1, GAK, RPLP0, TPM1, GSK3A, RASL11A, PLCB1, RHPN1, PISD,
CDC42, BOLA2B, RABL2B, STK40, HECA, RAB42, PLCD1, NIBAN2, MIB1, ARHGEF5, SRPRA, ATG4D, FMN2, PRKCSH, CHD8, MYL10, CBX3, SHANK1, FGD4, ARL13B, USP32, ARHGEF2, RIPK1, MAPK12, AEN,
SLC25A40, MYO1C, MIB2, DAPK3, TNFAIP2, NPL, BRCA1, ARHGAP28, PIK3CB, MAP2K7, CHP2, PALM3, NET1, H2BC3, KDM4C, CSNK1G1, KBTBD8, GFI1B, PDLIM4, ARL4C, COPG1, DOT1L, SLC1A4, ARL5A, ENO1,
GFI1, EIF5A, DUSP29, PRKCB, GRIN1, MYL12B, ANKRD53, SCGN, FCGBP, TGFB1I1, SETD6, ERAS, MAP2K2, PPP1CB, FAM168B, STAG1, CSNK1G3, ITSN2, DNMT3A, ASB7, TOP3A, PRM3, PRICKLE4, AIM2, FYN,
DIS3L2, GBF1, RTKN, IL31RA, NCKAP1, PDLIM3, PLCE1, KRIT1, YWHAZ, PGAP2, HTT, COA7, RND2, PFN1, UBE2D4, CSNK1D, RHBDL3, SMARCA4, EPS15, PPM1N, HMG20B, ANKDD1B, PDPK1, PTPN23, CORO2B,
RHOJ, IPMK, FHDC1, SLC38A2, PREX2, CCM2, DNMT3L, WEE1, EXOC3, MEFV, TKFC, CHD6, NOD1, EPM2A, MYL2, POLR2F, LTBR, GTF2B, PRKACB, C19orf67, PGAM4, SGK3, RABL2A, PTPA, MT-CYB,
AP1G2, PDK1, ACTN2, A1BG-AS1, DNAJB11, EZH2, RCVRN, PPARGC1A, MYH9, DDX39A, H3C3, PRKACG, COCH, WTIP, PLEKHG6, TRAF1, HSPB2, SLC22A17, MAPK14, TSSK2, ARHGAP19, RIT1, SFPQ, ARL15, CBX1,
ARL4D, ERCC3, TSNAX, ARL16, TRIP6, ANK2, LTBP3, DUSP6, ABHD17A, SOD2, GUCA1C, AKT2, MAP2K6, ARF1, CABP4, SAMD1, NLRP3, SLC22A31, ANKRD65, H2AC7, RAB2B, ARHGDIA, H2BC9, ASF1A, ARHGAP35,
MYL1, PPP3R2, CDK18, CETN2, GNAI2, CTDP1, FCER1G, PIP5KL1, NLK, ARHGAP11A, TOM1L1, NOP58, NEFM, ASCL2, FOXK1, AJUBA, PIK3CA, PXN, RHEX, MYL11, UBLCP1, ROCK1, PRICKLE2, TRAF7, PRR3,
LTBP4, SMYD2, H2AB1, SUMO2, CCDC85B, CALM3, FLNA, SCAMP3, CAPZB, CCNG2, INF2, EXOC3L2, NRAS, SERPINB7, MAD1L1, TECTA, VWF, HSP90B1, CSNK1G2, CDC25C, TRAF2, MEF2C, RO60, CALM2, KRAS,
HSP90AA1, PPP5D1P, LIN7A, YWHAH, MAPKAP1, BRF1, ING3, RASD2, PLAU, STARD13, SMURF1, ARHGEF37, SF3B1, JAK3, FHL5, SAFB, EP400, LTF, OTOG, TTBK1, VRK1, GNB5, CDR2L, RHOT2, CALM1,
RHOD, H3-7, ZMYM3, DMXL1, EXOC3L1, PKM, PGK1, HADH, SBF1, GANC, SPI1, GNAQ, H2AC14, ARHGAP36, IP6K3, PIK3CD, HELZ2, H2BC15, RHOH, PTBP1, HACE1, H2BC12L, VAV2, H2BC17, LRRK2,
CCNO, KREMEN1, HSFX2, PVALB, DICER1, CHKA, PDK2, WDTC1, NUCLEOLIN, PTEN, SUPT5H, PABPC1, TRAP1, PDLIM2, SKIC2, PLCZ1, RAB39A, GNRH1, TIAM2, YWHAB, STXBP2, RCOR1

Kinase: PKN1 (protein kinase N1)
